# Hodgkin lymphoma

Organism: Homo sapiens
Source: Enrichr library Rare Diseases GeneRIF Gene Lists
Set type: genes associated with a disease
Resource: https://www.ncbi.nlm.nih.gov/gene/about-generif

Genes (117):
ABCB1, AKT1, ALOX15, B2M, BAX, BCL2, BCL6, BRCA2, CCL17, CCND1, CD163, CD19, CD22, CD274, CD37, CD44, CD58, CD68, CD79B, CD99, CDKN1A, CDKN1B, CDKN2A, CSF1R, CTLA4,
CXCR4, EGR1, ERCC2, EZH2, FCGR3A, FGF2, FGFR4, FOXO1, FOXP1, FOXP3, GHRL, GHSR, HAMP, HIF1A, HLA-A, HLA-B, HLA-DRB1, HLA-G, ID4, IFNL3, IGF1, IGF1R, IGH, IKZF1, IL10,
IL18, IL21, IL2RA, IL4, IL6, IRF4, IRF5, IRF8, JAK2, JUN, KDR, LDHA, LEP, LITAF, LTA, MCL1, MEF2B, MET, MIR155, MIR16-1, MIR21, MKI67, MMP2, MMP9, MS4A1,
MTHFR, MTOR, MTR, MYC, MYD88, NFKB1, NOTCH1, NOX5, PAX5, PDCD1, PDCD1LG2, PIK3CA, PIK3CD, PIM2, PRAME, PRDM1, PRF1, PTEN, PTGS2, PTPN1, PTPN6, PTPRC, RB1, SOCS1, SOX11,
SPP1, STAT3, TCF3, TJP1, TLR2, TNF, TNFAIP3, TNFRSF14, TNFRSF17, TNFRSF8, TNFSF13B, TP53, TP63, VEGFA, WRN, WT1, XPO1
